Gene set: Isoleucine, Leucine, and Valine biosynthesis WP198
Species: Saccharomyces cerevisiae
Database: YeastEnrichr library WikiPathways 2018
Set type: genes taking part in a curated pathway

Genes (11):
BAT1 BAT2 ILV1 ILV2 ILV3 ILV5 ILV6 LEU1 LEU2 LEU4 LEU9
